Twist2 (twist basic helix-loop-helix transcription factor 2) (part 5 of 5)
Mus musculus, UniBind robust binding sites

Method: ChIP-seq peaks with a well-placed motif match, within 1000 bases of a transcription start site; from most of the collection's experiments

Genes with a site, most supported first, continued:
Gad2, Gm13357, Abi1, Nxph2, Arrdc1, Pnpla7, Mrpl41, Tmem210, Grin1os, Man1b1, Dpp7, Entpd2, Npdc1, Fut7, Mir3087, Fcna, Tmem250, Qsox2, Dnlz, Sec16a, 0610009E02Rik, Dipk1b, Med22, Vav2, Wdr5,
Col5a1, Pierce1, Mrps2, Ralgds, Ak8, Spaca9, Prrt1b, Urm1, ENSMUSG00000039798, Zdhhc12, Zer1, Nup188, Dolk, Gm14471, 9330198N18Rik, Gm32316, Ntmt1, ENSMUSG00000084143, Fnbp1, Prdm12, ENSMUSG00000085224, ENSMUSG00000090157, Ciz1, Ptges2, St6galnac6,
Snora65, Gm13537, Ralgps1, Gltd3, Glt6d2, Ggta1, Ttll11, Rc3h2, Lhx2, Gm44062, Nr6a1, Rpl35, Gm13511, ENSMUSG00000098320, Gm13486, Gm13491, Rbm43, ENSMUSG00000025201, Gm24549, Gpd2, Galnt5, Ly75, Pla2r1, Slc4a10, Ifih1,
Cobll1, ENSMUSG00000086881, Gm23328, Stk39, Cers6, Dhrs9, Lrp2, Fastkd1, Phospho2, Cfap210, Ssb, Metap1d, ENSMUSG00000064263, Gm13746, ENSMUSG00000085439, Sp3, Sp3os, Chrna1, Chn1, Atp5mc3, Hoxd13, Osbpl6, Prkra, ENSMUSG00000105724, ENSMUSG00000081611,
Ube2e3, Dusp19, Gm22652, Zfp804a, ENSMUSG00000081801, Gm13684, Calcrl, Ctnnd1, Selenoh, Mir130a, Smtnl1, Timm10, Slc43a3, Agbl2, Mtch2, ENSMUSG00000118479, Ptpmt1, ENSMUSG00000091037, Gm13778, Madd, Ddb2, Snord67, Harbi1, Atg13, Gm13792,
Trp53i11, Tspan18, Gm13807, Cd82, Gm13889, ENSMUSG00000075020, Api5, ENSMUSG00000065683, Nat10, Lmo2, Gm10799, Cstf3, ENSMUSG00000098946, ENSMUSG00000099166, ENSMUSG00000099243, Kcna4, ENSMUSG00000077480, Gm13916, Lin7c, Lgr4, ENSMUSG00000082512, Fibin, Or4k51, Lpcat4, ENSMUSG00000105420,
Dph6, Gm13972, 4930528P14Rik, Meis2, ENSMUSG00000093368, Eif2ak4, Pak6, Chst14, Rpusd2, Rad51, Dll4, Gm14207, Nusap1, Oip5, Tmem87a, Ganc, Gm52968, Ubr1, Snord3b-ps2, Gm23858, Mapda, Lcmt2, Map1a, Gm14019, Eif3j1,
ENSMUSG00000104603, Spg11, Sord, Spata5l1, ENSMUSG00000087017, Gm13994, Trpm7, Sppl2a, Ncaph, Ciao1, Tmem127, Adra2b, Fahd2a, ENSMUSG00000093203, Tmem87b, Fbln7, Zc3h8, Vinac1, AI847159, Slc20a1, Gm56350, Gm25703, ENSMUSG00000086637, Nop56, Lzts3,
Slc4a11, ENSMUSG00000084694, Adam33, Mavs, Prnd, Tmem230, Cds2, Shld1, Tmx4, Ankef1, Jag1, ENSMUSG00000085911, Tasp1, Ndufaf5, Esf1, Gm26165, Rbbp9, ENSMUSG00000092758, Xrn2, Gm24221, Cst3, Gm38221, Zfp1004, Apmap, Entpd6,
Gins1, Fkbp1a, ENSMUSG00000087433, Snph, Gm14159, Psmf1, 4930556L07Rik, Mir1953, Csnk2a1, Rbck1, Trib3, 6820408C15Rik, Zcchc3, Defb28, 1700030C14Rik, Cox4i2, Cdk5rap1, Snta1, 1700003F12Rik, Necab3, E2f1, Gm14215, Eif2s2, Dynlrb1, Trpc4ap,
Uqcc1, Ergic3, 6430550D23Rik, ENSMUSG00000081002, Nfs1, Romo1, Rab5if, Gm14248, Samhd1, Blcap, Tti1, Rprd1b, Tgm2, Snhg17, Gm14201, Slc32a1, Gm14204, Plcg1, ENSMUSG00000087147, Gm14241, Gdap1l1, Fitm2, R3hdml, Dbndd2, Dnttip1,
ENSMUSG00000088226, Ube2c, ENSMUSG00000086453, Zswim1, Mmp9, Gm11461, ENSMUSG00000085129, Prex1, Gm17096, Znfx1, Zfas1, Gm25878, ENSMUSG00000098430, Kcnb1, 1110018N20Rik, ENSMUSG00000082687, Ube2v1, Cebpb, ENSMUSG00000085411, ENSMUSG00000092849, Pard6b, Pmepa1, Pmepa1os, Rab22a, Stx16,
Gm20721, Gm14399, Gm14305, Gm14418, Zfp970, Gm14403, Gm14325, ENSMUSG00000074521, Ppp1r3d, Fam217b, Lsm14b, Psma7, Ss18l1, Dido1, Slc17a9, Arfgap1, Srms, Fndc11, Helz2, Gmeb2, Rtel1, Abhd16b, Zfp512b, Prpf6, Pcmtd2,
ENSMUSG00000094830, Zfhx4, Stmn2, Zbtb10, Pmp2, Gm38364, Snx16, Lrrcc1, E2f5, Rbis, Cp, Agtr1b, Nceh1, Actrt3, Mir7008, Zfp639, Gm43140, ENSMUSG00000098254, Bltp1, Bbs12, Gm5148, Ankrd50, Gm43538, 1700017G19Rik, Intu,
Pgrmc2, Rpl23a-ps5, Gm31415, ENSMUSG00000102715, Gm37843, Gm29230, Ndufc1, Rab33b, Gm38160, Setd7, Gm37465, ENSMUSG00000104339, ENSMUSG00000102510, Gm38034, Gm2447, Gm30292, Smad9, Mab21l1, Wwtr1, Pfn2, 1700007F19Rik, Tsc22d2, Clrn1, Med12l, Gm43570,
Gm18427, P2ry1, ENSMUSG00000102564, B430305J03Rik, Gfm1, Mfsd1, Platr10, Gm37685, Golim4, Gm37256, 6430573P05Rik, Gm3513, Npy2r, Plrg1, Tmem154, Dclk2, Gm37855, Prcc, Mrpl24, Crabp2, Nes, Rhbg, Bglap2, Gon4l, Fdps,
ENSMUSG00000105204, Mtx1, Slc50a1, Zbtb7b, Cks1b, Pygo2, Pmvk, Il6ra, Gm42809, Tpm3, Gatad2b, ENSMUSG00000105350, Gm16048, Ilf2, Snapin, Gm24593, S100a2, Gm42674, S100a7a, ENSMUSG00000105919, Gm43735, Lce1h, S100a11, Gm38207, Mrpl9,
Celf3, Gm15264, Pogz, ENSMUSG00000084846, Sema6c, Mindy1, Ctsk, ENSMUSG00000106383, Ecm1, Rprd2, Mrps21, ENSMUSG00000106640, Vps45, Gm43554, Otud7b, Sf3b4, H3c15, ENSMUSG00000095701, ENSMUSG00000064796, Gm21960, Terc, Hjv, Txnip, Ankrd34a, Rpl21-ps11,
Cd160, Chd1l, Gm43075, Prkab2, Notch2, Gm42819, Hmgcs2, Zfp697, Wars2, Tent5c, ENSMUSG00000053957, Gm12488, Ptgfrn, Slc22a15, Ngf, Tspan2, Tspan2os, Csde1, Nras, Bcas2, Trim33, Gm25009, Gm43066, ENSMUSG00000084653, Tafa3,
Mov10, ENSMUSG00000106105, ENSMUSG00000105355, ENSMUSG00000074344, Kcna10, Gm5279, Ahcyl1, Gstm2, Gm25592, Gstm4, Gnai3, Gm43099, Gm12522, Tmem167b, Taf13, Gm43097, Ntng1, Olfm3, Extl2, Slc30a7, Gm29736, Plppr5, Snx7, Mir137, ENSMUSG00000093000,
ENSMUSG00000097311, ENSMUSG00000104178, Ptbp2, Gm43157, Dnttip2, Gm4610, ENSMUSG00000106562, Mettl14, Prss12, ENSMUSG00000105784, Gm17225, Camk2d, Gm42514, Gm42971, Neurog2, ENSMUSG00000104888, Enpep, Gm42630, Sec24b, Gm42663, Rpl34, Gm42997, Gm43350, Cyp2u1, ENSMUSG00000097761,
ENSMUSG00000087877, Dkk2, Gimd1, Gm42876, ENSMUSG00000104530, Slc39a8, ENSMUSG00000104710, Gm18330, Dnajb14, Dapp1, Gm43691, Trmt10a, Adh4, Eif4e, Mir1956, Rap1gds1, Pdlim5, Gbp2, Gtf2b, Gm43614, Gm42705, ENSMUSG00000104903, Selenof, Hs2st1, ENSMUSG00000106361,
Ddah1, Gm22078, ENSMUSG00000077892, Ssx2ip, Spata1, Fubp1, Gm40182, Gm25757, Erich3, Gm43527, Lrrc40, Gm43362, Gm43486, Plag1, Chchd7, Penk, ENSMUSG00000085996, 8430436N08Rik, Clvs1, Plekhf2, Gm11827, Ccne2, Esrp1, ENSMUSG00000080663, Lrrc69,
Otud6b, Pip4p2, ENSMUSG00000084408, Osgin2, Gm11867, Rmdn1, Pnisr, ENSMUSG00000046219, Gm11906, Gpr63, Epha7, Bach2os, Lyrm2, Gabrr2, Rngtt, Gm11934, Akirin2, Tzmp1, Topors, Aptx, ENSMUSG00000082008, Dnaja1, Mir207, B4galt1, Spink4,
Bag1, Chmp5, Nfx1, Ube2r2, ENSMUSG00000082186, Kif24, Nudt2, Fam219a, Dnai1, Cntfr, Dctn3, Sigmar1, Fancg, Pigo, Stoml2, ENSMUSG00000096974, Sit1, Rmrp, Fam221b, Tmem8b, Reck, Zbtb5, 1700055D18Rik, Exosc3, Dcaf10,
Slc25a51, Shb, Ncbp1, Tstd2, Trmo, Nans, Alg2, Sec61b, Stx17, Tmeff1, Zfp189, Mrpl50, Pgap4, Rnf20, Lexis1, ENSMUSG00000086267, Zfp462, Rad23b, ENSMUSG00000085020, Epb41l4b, 1700042G15Rik, ENSMUSG00000081615, Dnajc25, Gng10, ENSMUSG00000073843,
ENSMUSG00000081755, Bspry, Hdhd3, Gm11209, Gm11216, Gm11405, Dmac1, Tyrp1, Ttc39b, Gm12416, Cntln, Mllt3, Gm12631, Gm12608, ENSMUSG00000098669, ENSMUSG00000081876, ENSMUSG00000081987, Tusc1, ENSMUSG00000077622, Plaa, ENSMUSG00000052767, ENSMUSG00000085835, Cyp2j6, Gm12851, Pgm1,
Ror1, Cachd1, E130102H24Rik, Dnajc6, Sgip1, Mier1, Slc35d1, Gm12722, Cdcp2, Yipf1, ENSMUSG00000087195, Lrp8, Lrp8os3, Magoh, Scp2, Zyg11b, Btf3l4, Mob3c, Mknk1, Dmbx1, Faah, Gm12951, ENSMUSG00000028698, ENSMUSG00000082592, Nasp,
Plk3, ENSMUSG00000070834, ENSMUSG00000095676, Gm12828, Gm12840, Gm17114, Artn, Kdm4a, Hyi, Cldn19, Foxj3, Frg2f1, Gm23540, Cap1, Ppie, Hpcal4, Pabpc4, Bmp8a, Mycbp, Lsm10, Trappc3, Adprs, Ago3, Ago1, AU040320,
Ncdn, Ak2, Rbbp4, Zbtb8a, Bsdc1, Ptp4a2, ENSMUSG00000073753, Zcchc17, Snrnp40, ENSMUSG00000093793, Sdc3, Epb41, ENSMUSG00000083368, Rab42, Phactr4, Atp5if1, Gm12999, ENSMUSG00000081647, Fam76a, Map3k6, Sytl1, Gm29942, Sh3bgrl3, ENSMUSG00000098693, Pdik1l,
Trim63, Mtfr1l, Tmem50a, Grhl3, Gm13006, Hmgcl, Luzp1, Tex46, Gm12986, Gm22180, Lactbl1, C1qa, 1700013G24Rik, Hspg2, Rap1gap, Kif17, Iffo2, ENSMUSG00000094359, Gm21969, Padi6, Atp13a2, Fbxo42, Clcnkb, Efhd2, Gm29367,
ENSMUSG00000085922, Gm13059, Mir7021, Prdm2, Pramel12, Vps13d, ENSMUSG00000082248, ENSMUSG00000093975, Zfp984, Gm20707, Fbxo44, Fbxo2, Ciroz, Gm15969, Pgd, Ube4b, Lzic, Nmnat1, Pik3cd, ENSMUSG00000084807, Gm13091, Park7, Gm23405, Nol9, Tas1r1,
Hes2, Gpr153, Rnf207, Rpl22, Kcnab2, Nphp4, A430005L14Rik, Gm26036, Wrap73, Rer1, Morn1, Ski, Prkcz, Cfap74, Gnb1, Cdk11b, Gm16023, Mib2, Fndc10, C1qtnf12, AW011738, Wdr46-ps, Sri, Gm23993, ENSMUSG00000059179,
Rsbn1l, A630072M18Rik, Gm42660, Gm43214, Fam185a, Ccdc146, Napepld, Pmpcb, ENSMUSG00000105029, Gm43058, ENSMUSG00000105987, ENSMUSG00000096832, Rint1, ENSMUSG00000095205, Snhg26, Hycc1, Klhl7, Gm55902, Atg9b, Gm43611, Rnf32, Ube3c, Dnajb6, ENSMUSG00000053121, Tyms,
Hadha, Hadhb, Mir1960, Selenoi, Cgref1, Slc30a3, Gm9924, ENSMUSG00000101678, Gtf3c2, Gm43811, Yes1, ENSMUSG00000107277, ENSMUSG00000106654, Gm24003, Maea, Fgfr3, Gm42851, Rnf4, Gm43457, Htt, Mir3097, Gm43791, Gm43377, Cpz, Plk-ps1,
Gm43860, Acox3, Sorcs2, Tada2b, Cfap184, Gm24878, Crmp1, Wdr1, Rab28, Cpeb2, Cc2d2a, Fbxl5, Gm43182, Gm42555, Gm7882, Gm43184, Gm43183, Ldb2, Lap3, Ncapg, 1600023N17Rik, Lcorl, ENSMUSG00000105459, ENSMUSG00000029089, Adgra3,
Gm42460, Gm43685, Stim2, Gm15820, Pcdh7, ENSMUSG00000083100, Klf3, Wdr19, Rfc1, Gm42725, ENSMUSG00000107362, Gm43004, Rhoh, Rbm47, Gm26725, Gm43772, Gm43795, Apbb2, Uchl1, Uchl1os, Gm43279, Slc30a9, Gm42466, AU023070, Nfxl1,
Lnx1, Gm42575, ENSMUSG00000089481, ENSMUSG00000106756, Igfbp7, Gm42673, Csn3, Gm43432, Mob1b, Slc4a4, ENSMUSG00000106863, Odaph, Cxcl10, ENSMUSG00000088777, Stbd1, Mir1961, Gm6450, Gm43147, Gm43144, ENSMUSG00000105801, ENSMUSG00000089809, Gm19620, Gm43514, Gpat3, ENSMUSG00000087611,
ENSMUSG00000106586, Aff1, Zfp951, Gbp4, Lrrc8c, Zfp326, ENSMUSG00000099061, Gm29464, Gm43421, Cdc7, Btbd8, Glmn, Rpap2, Gm43593, ENSMUSG00000072769, Tmem271rt, Golga3, ENSMUSG00000086247, Ankle2, ENSMUSG00000104970, Pgam5, Pus1, Gm42778, Pitpnb, ENSMUSG00000099219,
Gm27680, Gm16019, ENSMUSG00000104538, Miat, ENSMUSG00000099010, Gm43094, 1700069L16Rik, Ficd, Svop, Ung, Fam222a, Gltp, Git2, ENSMUSG00000107256, Gm9936, Oasl1, Gm13822, 2210016L21Rik, Gm13827, Mlec, Pop5, ENSMUSG00000096243, ENSMUSG00000094377, Mir7030, Taok3,
Rfc5, ENSMUSG00000086075, Gm26411, ENSMUSG00000095477, Gm43785, Gm43051, Trafd1, Gm42020, Tmem116, Erp29, Aldh2, Gm42879, Acad12, Gm15842, Vps29, Rad9b, Arpc3, Anapc5, Kdm2b, Gm43412, AI480526, Setd1b, Gm43409, Psmd9, Bcl7a,
Gm42907, Gm37939, Vps37b, ENSMUSG00000106261, Pitpnm2, Kmt5a, Rilpl2, Snrnp35, Tctn2, Rflna, Gm42838, Scarb1, Glt1d1, Ran, ENSMUSG00000086916, Chchd2l2, Gm42443, Gm42992, Gm42885, Gm50474, Abhd11, Vps37d, ENSMUSG00000080473, Ssc4d, Dtx2,
Gm38082, 4933404O12Rik, Trim56, ENSMUSG00000106058, Trip6, Slc12a9, Pop7, 9130604C24Rik, Nyap1, Gm43493, Cops6, Trappc14, 6330418K02Rik, Gpc2, Stag3, Gm43720, A430033K04Rik, Cyp2w1, C130050O18Rik, Uncx, Mafk, Brat1, Gna12, Fscn1, Spdye4b,
Rbak, Zfp316, Daglb, Rac1, Cyth3, ENSMUSG00000097287, Tecpr1, Gm43267, Bri3, Baiap2l1, Dmrt1i, Trrap, Atp5mf, Mtif3, Slc46a3, ENSMUSG00000107098, ENSMUSG00000106733, 2210417A02Rik, Katnal1, Gm42791, 5930430L01Rik, Hmgb1, Wdr95, Gm52977, ENSMUSG00000107154,
Vps50, Casd1, 1700019G24Rik, Asns, Tmem106b, Samtor, Gpr85, Gm36503, Gm4876, Gm29591, Capza2, ENSMUSG00000098525, ENSMUSG00000098874, Cftr, Gm43843, Gm26373, Kcnd2, Aass, Cadps2, Asb15, Wasl, Tmem229a, Gm20756, Impdh1, Gm26021,
Smkr-ps, Rncr4, Cpa2, Cpa1, Mest, Copg2, ENSMUSG00000085321, Mir29b-1, Mir29a, Gm27019, Akr1b10, Bpgm, Gm13861, Gm14547, Gm43748, Wdr91, Creb3l2, ENSMUSG00000057696, Ubn2, Fmc1, 1700025N23Rik, Kdm7a, Dennd11, Trbj2-1, Trbj2-2,
Trbj2-3, Trbj2-4, Trbj2-5, Trbj2-7, Trbj2-6, Trbd2, Or2a5, Cntnap2, ENSMUSG00000107853, Gimap8, Gm44764, Aoc1l1, ENSMUSG00000107727, Fam221a, Gm26289, Gm32479, Skap2, Gm44077, Hoxa3, Gm28308, Mir196b, Jazf1, Creb5, Chn2, Nod1,
Pde1c, Kbtbd2, ENSMUSG00000108080, Gm43899, Fam13a, Prdm5, ENSMUSG00000085689, ENSMUSG00000088832, Gng12, ENSMUSG00000053442, Krcc1, Mir8112, Gm44110, Rmnd5a, ENSMUSG00000108371, 0610030E20Rik, Gm45051, Tgoln1, Tmsb10, ENSMUSG00000107546, ENSMUSG00000107440, Gm44475, Dok1, Aup1, Htra2,
Mrpl53, ENSMUSG00000087578, Wbp1, Mob1a, Tex261, Nagk, Dysf, Gm7507, Gm44012, Spr, Rab11fip5, Nat8f4, Gm7542, Timcc, Pcyox1, Tia1, C87436, Asprv1, Anxa4, D6Ertd527e, Prokr1, Efcc1, Gm44210, Cnbp, ENSMUSG00000107798,
Hmces, Gm26636, H1f10, Gm5577, ENSMUSG00000106591, Gm44265, Sec61a1, Gm44430, Kbtbd12, Abtb1, Gm44207, Zxdc, Gm44123, Nup210, Hdac11, ENSMUSG00000107397, Tmem43, Chchd4, Gm45215, Gm45828, Rbsn, Lrig1, Gm43997, Tafa1, Eogt,
Gm44065, Tmf1, Gm23703, Gm32592, Gm18422, Lrrn1, Setmar, ENSMUSG00000098674, Arl8b, Gm16161, Camk1, Rpusd3, Jagn1, Creld1, Tatdn2, Gm44167, Tsen2, Raf1, ENSMUSG00000107994, Gm44206, Washc2, 9530062K07Rik, Gm44103, Marchf8, Gm44957,
Depp1, Rassf4, Hnrnpf, Gm43863, Rasgef1a, ENSMUSG00000107791, Dcp1b, Fbxl14, Ccdc77, Tmem121b, Hdhd5, ENSMUSG00000108125, Mical3, ENSMUSG00000078042, Phc1, Apobec1, Lpcat3, P3h3, Ptms, Pianp, Chd4, Ccnd2, Cracr2a, Gm19065, Tex52,
Gm44596, ENSMUSG00000098359, Gabarapl1, ENSMUSG00000097675, Gm44248, Klra1, Ybx3, Gm44247, Lrp6, ENSMUSG00000107728, Lockd, Gprc5a, Gm22881, Gm36582, H4c16, Gm43969, Mgp, Arhgdib, Eps8, Pyroxd1, Gm44164, Kras, Gm15706, ENSMUSG00000067344, ENSMUSG00000087204,
Tuba3b, Fgfr1op2, Ints13, Stk38l, Bmal2, 1700034J05Rik, Mansc4, Sinhcaf, ENSMUSG00000085355, Gm23462, Gm5340, Prkcg, 3300002P13Rik, ENSMUSG00000107985, Gm44921, Leng9, Gm24537, Tmem238, Nat14, Zfp580, ENSMUSG00000075906, Zfp667, Zfp772, Rnf225, Zfp324,
Zfp446, Mzf1, Lig1, Zswim9, Selenow, Napa, Inafm1, Strn4, Fkrp, Prkd2, Ptgir, Gm44561, Mill2, Ccdc61, Dmwd, Fbxo46, Gm44698, Klc3, A930016O22Rik, Ppp1r37, Gm16174, Gm16184, Pvr, ENSMUSG00000090075, Zfp112,
Zfp235, Zfp111, Zfp108, Kcnn4, Ethe1, Zfp575, Ceacam10, Atp1a3, Erf, Dmac2, Ccdc97, Axl, Gm29763, Egln2, ENSMUSG00000084974, Numbl, Sptbn4, ENSMUSG00000087371, Pld3, Ttc9b, Zfp59, Dyrk1b, Eid2b, Timm50, Gm44710,
Paf1, Med29, Samd4b, Fbxo17, Ryr1, Spred3, Ggn, ENSMUSG00000046958, ENSMUSG00000063623, Zfp82, Gm26920, Zfp566, Tbcb, Polr2i, E130208F15Rik, Nphs1, Kirrel2, Hspb6, Mir9769, Usf2, Gm17077, Lsr, Fam187b, Gm12783, Gm12778,
Pdcd2l, ENSMUSG00000093153, Gm35611, Gpatch1, Rhpn2, Faap24, Cep89, Gm38340, ENSMUSG00000104420, Uri1, Plekhf1, Zfp619, Gm44816, Gm44818, Gm15517, Vrk3, Zfp473, Mir707, Pnkp, Med25, Gm15545, Prmt1, Bcl2l12, Nosip, Prrg2,
Rcn3, Gm45669, Trpm4, Gys1, Ftl1, Bax, Tulp2, Gm45808, Plekha4, Ppp1r15a, ENSMUSG00000110357, Mamstr, Sphk2, Rpl18, Lmtk3, Kdelr1, ENSMUSG00000109673, Nomo1, ENSMUSG00000110060, ENSMUSG00000109962, Zdhhc13, E2f8, Slc17a6, Fancf, Svip,
Ccdc179, Cyfip1, Rps12l1, Atp10a, Gm44936, Gm18453, Ube3a, ENSMUSG00000096893, Mir344e, A230057D06Rik, Mir344-2, Mir211, Mir6416, Gm20457, Entrep2, Tjp1, ENSMUSG00000086232, Gm45213, Gm45081, Gm44752, ENSMUSG00000087834, ENSMUSG00000109039, Gm44610, Lrrc28, Gm45102,
ENSMUSG00000108821, Nr2f2, ENSMUSG00000109021, 6030442E23Rik, Mctp2, Gm28744, Rgma, ENSMUSG00000091890, AU020206, Klhl25, Aen, Ticrr, Cib1, Gdpgp1, Crtc3, Gm44899, Ndufs6b, Whamm, Tm6sf1, Gm44916, Mex3b, ENSMUSG00000109383, Gm22177, Arnt2, Gm44933,
Ctxnd1, Zfand6, 2610206C17Rik, Or6aa1, Grm5, Gm25345, Gm44996, Fzd4, Me3, ENSMUSG00000092071, Gm44860, Picalm, 2310010J17Rik, Gm45159, Gm45161, Gm45131, Ccdc90b, ENSMUSG00000108532, ENSMUSG00000089259, Nars2, C230038L03Rik, Gab2, Kctd14, Pak1, Lrrc32,
Gm45132, ENSMUSG00000109149, Wnt11, Uvrag, Gm45185, Gm26705, Gm18959, Kcne3, ENSMUSG00000099137, Ucp2, Gm44545, Fchsd2, Anapc15, Lamtor1, Tomt, Il18bp, Rhog, Or55b10, Apbb1, Gm22504, Eif3f, Gm44864, Tmem9b, Tmem41b, Gm23100,
Ipo7, Gm45819, Gm16336, Ctr9, Tead1, Rassf10, Bmal1, Far1, Gm44777, ENSMUSG00000108359, Smg1, 4930583K01Rik, Ccp110, Knop1, Iqck, Thumpd1, Lyrm1, Dcun1d3, Slc68a2, Cdr2, Dctn5, Palb2, Plk1, ENSMUSG00000086942, ENSMUSG00000108551,
Arhgap17, Nsmce1, Il21r, Gsg1l, Sbk1, Rabep2, Cln3, Apobr, Sgf29, 2510046G10Rik, Bola2, Slx1b, Coro1a, Aldoa, Gm57854, Fimp1, Maz, Kif22, AI467606, Spn, Mylpf, Zfp771, Zfp747l1, Zfp764, Mir7060,
Pycard, Gm45205, ENSMUSG00000108437, Armc5, Tgfb1i1, ENSMUSG00000096557, Gm43580, Gm44674, Sec23ip, Gm44672, Pstk, Gm15582, Abraxas2, Nps, Ptpre, Mgmt, Ppp2r2d, Mapk1ip1, Bnip3, Adgra1, Gm16201, Adam8, Mtg1, Or13a21, ENSMUSG00000110169,
Or12j5, Or12m1-ps1, Or13s1-ps1, Zfp941, Cox8b, Pgghg, Ifitm1, Ifitm3, Ifitm6, Pkp3, Drd4, ENSMUSG00000091083, Gatd1, Rplp2, Cracr2b, Tollip, Brsk2, Mob2, Krtap5-26, Krtap5-22, ENSMUSG00000089731, Ifitm10, Syt8, Prr33, Mir675,
ENSMUSG00000099143, H19, ENSMUSG00000098816, Cd81, R74862, Slc67a1, Nap1l4, Cars1, ENSMUSG00000086828, Tnfrsf26, E230032D23Rik, Tnfrsf22, Tnfrsf23, Nadsyn1, Cttn, Gm14376, Fadd, Insr, Pnpla6, Xab2, Pet100, Trappc5, Gm45231, Cers4, Gm45073,
Efnb2, 9530052E02Rik, Spaca7, ENSMUSG00000097421, ENSMUSG00000088641, Atp11a, ENSMUSG00000081951, Lamp1, Grtp1, ENSMUSG00000099338, Gm45410, ENSMUSG00000110278, Fbxo25, ENSMUSG00000106670, BB014433, Gm45675, Mcph1, Agpat5, 6820431F20Rik, Gm7807, Slc25a15, 1810012K16Rik, Mrps31, Gm45453, Smim19,
Slc20a2, Polb, Gm30692, Adam32, Adam9, Tm2d2, 5430421F17Rik, Gm39147, Gm16159, Plpp5, Lsm1, Bag4, Kcnu1, Gm19164, Rab11fip1, Got1l1, Tti2, Snord13, ENSMUSG00000088162, Ubxn8, ENSMUSG00000109869, Saraf, ENSMUSG00000110130, Gm45566, 5430403N17Rik,
Sgcz, Tusc3, Fgf20, Mir7666, Vps37a, Cnot7, Slc7a2, Gm45458, Ufsp2, Cfap96, Slc25a4, Rwdd4a, Trappc11, Gm45576, Cdkn2aip, E030037K01Rik, ENSMUSG00000100706, Aga, Spata4, ENSMUSG00000089708, Hdnr, Galnt7, ENSMUSG00000110289, Aadat, Clcn3,
ENSMUSG00000045746, Gm45483, Spock3, Cpe, Gm16330, Gm39185, Sh2d4a, Zfp930, Gm10033, Zfp868, Zfp964, Zfp869, Atp13a1, Zfp866, Lpar2, Pbx4, Sugp1, Mau2, Ncan, ENSMUSG00000087408, Upf1, Klhl26, Rex1bd, Uba52, Fkbp8,
Ssbp4, Mast3, Arrdc2, Kcnn1, ENSMUSG00000020887, Ccdc124, ENSMUSG00000077563, Mir7067, Rpl18a, Colgalt1, Jak3, Gm45694, Slc35e1, ENSMUSG00000097000, Med26, ENSMUSG00000089447, Tom1, Gm45822, Gm45820, Gm45406, Arhgap10, ENSMUSG00000097882, Gm45714, Zfp827, Gm45602,
Gypa, Gm17072, Gm25138, ENSMUSG00000074228, Adgre5, Samd1, ENSMUSG00000074215, Zswim4, Gm50464, Lyl1, G430095P16Rik, Gcdh, ENSMUSG00000003812, Prdx2, Rnaseh2a, Thsd8, ENSMUSG00000118643, Hook2, Get3, Tnpo2, Wdr83, Wdr83os, Zfp791, Zfp423, Heatr3,
Cyld, Aktip, Rpgrip1l, Fto, Gm45427, Gm45289, Crnde, Gm30606, ENSMUSG00000093005, Nudt21, Ogfod1, Ccl17, Cfap263, ENSMUSG00000110661, Gm39234, Tk2, ENSMUSG00000110630, Nae1, Ca7, Cbfb, ENSMUSG00000064494, Hsf4, Matcap1, Ripor1, Pard6a,
Acd, Tsnaxip1, Ranbp10, Thap11, Edc4, Dpep2, Smpd3, Tango6, Rpl10-ps2, Pdf, Cyb5b, Gm45900, Wwp2, Txnl4b, Dhx38, Ist1, Phlpp2, Gm17344, Cmtr2, Hydin, ENSMUSG00000097409, Vac14, Fcsk, Gm26132, Ddx19a,
Aars1, Glg1, Wdr59, Cfdp1, Kars1, Terf2ip, Gcsh, Gan, Cmip, Mir7078, Mphosph6, ENSMUSG00000074065, Cdh13, Osgin1, Dnaaf1, Hsdl1, Wfdc1, Meak7, Cotl1, Klhl36, Gm15684, Clmb, ENSMUSG00000104484, Gm20406, Klhdc4,
ENSMUSG00000077421, ENSMUSG00000097812, Banp, Gm27011, Mir7237, Zfpm1, Zc3h18, Snai3, Cdt1, Aprt, Pabpn1l, Mir6396, Cbfa2t3, Gm45894, 2810013P06Rik, Spg7, Mc1r, Drc4, Gm45865, Gm15775, Fam89a, Gm45856, Trim67, Gm26759, Irf2bp2,
ENSMUSG00000110498, Gm31718, Gm26397, Tomm20, Mir21c, Itgb1, Gucy1a2, Casp12, Mmp8, Tmem123, Birc2, Maml2, Gm47089, Mtmr2, Cep57, Fam76b, Gm47564, ENSMUSG00000111085, 1700012B09Rik, Vstm5, Bkgd, Naalad2, Fbxl12, Ubl5, Gm50491,
Eif3g, Icam5, Cdc37, Keap1, Atg4d, Dnm2, Ldlr, ENSMUSG00000097155, Dock6, Ecsit, ENSMUSG00000111856, Gm16164, Gm10181, Septin7, Jam3, Gm48801, Adamts8, ENSMUSG00000111468, Gm27163, Kirrel3, Ddx25, Pate1, Gm27219, Gm48717, Ccdc15,
Nrgn, Siae, Spa17, Vwa5a, Zfp202, Scn3b, Gramd1b, ENSMUSG00000064791, Gm48565, Gm48742, ENSMUSG00000111511, ENSMUSG00000111637, Usp2, C1qtnf5, Gm20444, Gm48604, Hmbs, Cenatac, Ddx6, Gm24646, Pafah1b2, Gm47198, Gm5617, Rbm7, Dlat,
Ppp2r1b, Gm25558, Sik2, Layn, Hoatz, Btg4, Fdx1, ENSMUSG00000099213, 4930550C14Rik, ENSMUSG00000087801, Nrg4, Tmem266, Etfa, Tspan3, Lingo1, Sin3a, Ppcdc, Scamp2, Cyp1a1, Clk3, Mir6385, Insyn1, Nptn, Bbs4, Hexa,
Myo9a, Senp8, ENSMUSG00000074256, Tle3, Rplp1, Anp32a, Coro2b, Itga11, Gm7653, Smad3, Gm36033, Smad6, Rpl4, Zwilch, Gm22571, Gm23344, ENSMUSG00000094411, Dis3l, Ints14, Dpp8, ENSMUSG00000095892, Pdcd7, Rasl12, Pif1, Ciao2a,
Gm10646, Ice2, Bnip2, Myo1e, Adam10, Gm38111, Gm27255, Tex9, Gm37105, ENSMUSG00000096559, Pigb, Pigbos1, Rab27a, Rsl24d1, Myo5a, Lysmd2, Lrrc1, ENSMUSG00000099094, Klhl31, Gm34829, Gm26377, Mei4, Gm37837, Gm28552, 4930554C24Rik,
ENSMUSG00000103710, Nt5e, ENSMUSG00000096191, 9330159M07Rik, Gm26611, Mthfs, 4930524O08Rik, Gm22717, Gm18378, Zic1, Mir6386, Plscr1l1, Gm24178, Pcolce2, Gm16127, Gm38375, Gk5, Gm37195, Slc25a36, Nmnat3, Pik3cb, Mras, Dbr1, Gm23949, Gm47803,
ENSMUSG00000100807, Cep63, Anapc13, Gm5627, Rab6b, Bfsp2, Acp3, Cpne4, Twf2, Tlr9, Alas1, Gm33564, Acy1, Abhd14b, Abhd14a, Iqcf1, Tex264, Dock3, ENSMUSG00000092963, Cish, Gm17040, Hemk1, Tmem115, Nprl2, Cyb561d2,
Slc38a3, Traip, Ip6k1, 4930535L15Rik, Mst1, Mir7088, 4930447F24Rik, Rhoa, Tcta, Usp4, Cimip7, Impdh2, Prkar2a, Plxnb1, Gm7628, Cdc25a, Scap, Ccdc12, Gm42470, ENSMUSG00000077156, Cmtm6, ENSMUSG00000052724, Gpd1l, Gm18489, Zcwpw2,
Eomes, Gm45897, Myd88, Gm47320, Scn11a, Gm49427, Gm47069, Ctnnb1, ENSMUSG00000110751, Gask1a, Gm39465, Abhd5, Zfp445, ENSMUSG00000097322, Zfp660, Tgm4, ENSMUSG00000091661, ENSMUSG00000110834, 2010315B03Rik, Akap4, Gm14380, Usp27x, Foxp3, Praf2, Kcnd1,
Slc35a2, Rbm3, Rbm3os, Rpgr, Gm14493, Gm14534, Cask, Slc9a7, Rp2, Uba1, Usp11, ENSMUSG00000092838, Timp1, Zfp300, Klhl13, Gm14523, Wdr44, Lonrf3, Akap17b, Slc25a43, Ube2a, Nkrf, Upf3b, Ndufa1, Rnf113a1,
Gm16383, ENSMUSG00000082005, Ocrl, Utp14a, Elf4, Rtl8a, Rtl8b, Bcap31, Abcd1, Pdzd4, Naa10, Flna, ENSMUSG00000081375, Mir7091, Slc10a3, G6pdx, Rab39b, Gm25421, Gk, Gm14798, Las1l, Yipf6, Eda, Igbp1, Pdzd11,
Kif4, Gdpd2, Snx12, Foxo4, Rps4x, Phka1, Gm22266, 5530601H04Rik, 5330434G04Rik, Taf9b, Fndc3c1, Itm2a, Nap1l3, Tspan6, Trmt2b, Cenpi, Mir7093, Tcp11x2, Rab9b, Il1rapl2, ENSMUSG00000084645, Ripply1, Psmd10, Atg4a, ENSMUSG00000086426,
Nxt2, Alg13, Gm15071, Gm54363, Apex2, Fgd1, Fam120c, A230072E10Rik, ENSMUSG00000082423, ENSMUSG00000083379, ENSMUSG00000084637, Tspyl2, Gpr173, 3010001F23Rik, Nbdy, ENSMUSG00000109128, Gm15172, Bclaf3, Sh3kbp1, Phka2, Rbbp7, Ctps2, Ap1s2, Zrsr2, Ca5b,
Gm15227, Msl3, Arhgap6, Hccs, Gm15246
